GO term: carbon dioxide transmembrane transport
Species: Xenopus tropicalis
Database: Gene Ontology annotations
Description: The process in which carbon dioxide (CO2) is transported across a membrane.
Identifier: GO:0035378
Synonyms: carbon dioxide membrane transport
Parent terms: is a carbon dioxide transport; is a transmembrane transport
Aspect: biological process
Evidence codes: IBA biological aspect of ancestor

Genes annotated directly (1):
- aqp1 (aquaporin 1 (Colton blood group)): involved in, IBA
